vesicle targeting to from or within Golgi
Homo sapiens, miEAA, miRPathDB GO Biological process mature

microRNAs (4):
- hsa-miR-152-3p
- hsa-miR-15b-5p
- hsa-miR-214-3p
- hsa-miR-376c-3p
